GO term: cap-independent translational initiation
Species: Bos taurus
Database: Gene Ontology annotations
Description: The process where translation initiation recruits the 40S ribosomal subunits in a Cap and 5' end independent fashion before an AUG codon is encountered in an appropriate sequence context to initiate mRNA or circRNA translation.
Identifier: GO:0002190
Parent terms: is a cytoplasmic translational initiation
Child terms with annotated genes: cap-independent translational initiation of linear mRNA (1)
Aspect: biological process
Evidence codes: IEA electronic annotation; ISS sequence or structural similarity

Genes annotated directly (1):
- RBM4 (RNA binding motif protein 4): involved in, ISS; IEA
